Organism: Homo sapiens
Source: Comparative Toxicogenomics Database

Marker or mechanism genes (30):
- ACE2 (angiotensin converting enzyme 2): PMID 16723697
- ACTA2 (actin alpha 2, smooth muscle): PMID 20493835
- ACTN4 (actinin alpha 4): OMIM 603278
- AGT (angiotensinogen): PMID 19858406
- ANLN (anillin, actin binding protein): OMIM 616032
- APOL1 (apolipoprotein L1): OMIM 612551
- CCN2 (cellular communication network factor 2): PMID 17121042
- CD2AP (CD2 associated protein): OMIM 607832
- COL4A1 (collagen type IV alpha 1 chain): PMID 16191423, 18682491
- CRB2 (crumbs cell polarity complex component 2): OMIM 616220
- EDN1 (endothelin 1): PMID 16191423
- FN1 (fibronectin 1): PMID 16191423
- GNAQ (G protein subunit alpha q): PMID 16267159
- HAVCR1 (hepatitis A virus cellular receptor 1): PMID 19225054
- INF2 (inverted formin 2): PMID 20023659
- MPV17 (mitochondrial inner membrane protein MPV17): PMID 18818194
- MYH10 (myosin heavy chain 10): PMID 9678433
- MYH9 (myosin heavy chain 9): PMID 18794856
- MYO1E (myosin IE): OMIM 614131
- NOS2 (nitric oxide synthase 2): PMID 16191423
- NPHS1 (NPHS1 adhesion molecule, nephrin): PMID 15942677
- NPHS2 (NPHS2 stomatin family member, podocin): PMID 15942677
- PAX2 (paired box 2): OMIM 616002
- PCNA (proliferating cell nuclear antigen): PMID 17121042
- REN2: PMID 27428043
- SERPINE1 (serpin family E member 1): PMID 18682491
- SPP1 (secreted phosphoprotein 1): PMID 9294829
- TGFB1 (transforming growth factor beta 1): PMID 16191423, 18682491, 20493835
- TRPC6 (transient receptor potential cation channel subfamily C member 6): PMID 26892346, 39226116
- ZMPSTE24 (zinc metallopeptidase STE24): PMID 17152860

Disease: Glomerulosclerosis, Focal Segmental
Identifier: MESH:D005923
